PMC10134361-CAM4-12-8083-s004.docx-0-ERBB4 ERBB4
Homo sapiens, Enrichr library Rummagene kinases

Study: PMC10134361
Set type: gene sets mined from supplementary tables of open-access papers
Resource: https://rummagene.com/

Genes (39):
- ERCC1 (ERCC excision repair 1, endonuclease non-catalytic subunit)
- ERCC2 (ERCC excision repair 2, TFIIH core complex helicase subunit)
- ERCC3 (ERCC excision repair 3, TFIIH core complex helicase subunit)
- ERCC4 (ERCC excision repair 4, endonuclease catalytic subunit)
- ERCC5 (ERCC excision repair 5, endonuclease)
- ESR1 (estrogen receptor 1)
- ETV1 (ETS variant transcription factor 1)
- ETV4 (ETS variant transcription factor 4)
- ETV5 (ETS variant transcription factor 5)
- ETV6 (ETS variant transcription factor 6)
- EWSR1 (EWS RNA binding protein 1)
- EXT1 (exostosin glycosyltransferase 1)
- EXT2 (exostosin glycosyltransferase 2)
- EZH2 (enhancer of zeste 2 polycomb repressive complex 2 subunit)
- EZR (ezrin)
- FANCA (FA complementation group A)
- FANCC (FA complementation group C)
- FANCD2 (FA complementation group D2)
- FANCE (FA complementation group E)
- FANCF (FA complementation group F)
- FANCG (FA complementation group G)
- FANCI (FA complementation group I)
- FANCL (FA complementation group L)
- FANCM (FA complementation group M)
- FAT1 (FAT atypical cadherin 1)
- FBXW7 (F-box and WD repeat domain containing 7)
- FGF19 (fibroblast growth factor 19)
- FGFR1 (fibroblast growth factor receptor 1)
- FGFR2 (fibroblast growth factor receptor 2)
- FGFR3 (fibroblast growth factor receptor 3)
- FGFR4 (fibroblast growth factor receptor 4)
- FH (fumarate hydratase)
- FLCN (folliculin)
- FLT1 (fms related receptor tyrosine kinase 1)
- FLT3 (fms related receptor tyrosine kinase 3)
- FLT4 (fms related receptor tyrosine kinase 4)
- FOXA1 (forkhead box A1)
- FOXL2 (forkhead box L2)
- FOXP1 (forkhead box P1)
